GO term: regulation of viral entry into host cell
Species: Gallus gallus
Database: Gene Ontology annotations
Description: Any process that modulates the frequency, rate or extent of the viral entry into the host cell.
Identifier: GO:0046596
Synonyms: regulation of viral penetration into host cell
Parent terms: is a modulation by symbiont of entry into host; is a regulation of viral life cycle
Regulates: regulates symbiont entry into host cell
Child terms with annotated genes: positive regulation of viral entry into host cell (3); regulation of fusion of virus membrane with host plasma membrane (1)
Aspect: biological process
Evidence codes: IEA electronic annotation

Genes annotated directly (2):
- ACP2 (acid phosphatase 2, lysosomal): involved in, IEA
- HS3ST5 (heparan sulfate-glucosamine 3-sulfotransferase 5): involved in, IEA

Further genes annotated to more specific terms (4):
FURIN, SMPD1, CH25H, P4HB
